Organism: Mus musculus (genes given as human orthologs)
Source: Harmonizome dataset MPO Gene-Phenotype Associations
Set type: phenotype
Association: gene-phenotype associations from phenotyping studies of knockout mice
Measurement: association by various assays depending on phenotype

Genes (177):
PEPD, ACTA2, DLL1, TGFBR2, EYA1, PAX3, KIF7, S1PR1, PLOD1, CHRD, MUS81, NPRL3, APOE, RXRA, MMP9, VAV2, LOX, WT1, GATA5, NPR1, FAM20A, DYNC2H1, ATP7A, PITX2, SDHD,
TBC1D32, DNM2, CCDC39, LTBP1, EFEMP2, TFAP2A, P2RX4, EMILIN1, CITED2, ANKH, KLF3, JUN, SEMA3C, AP2B1, TGFB2, ACE, TAB1, GJA5, HOXA1, SLC2A10, NRP1, CSF2, TGFBR1, ENPP1, KAT6A,
HOXA3, IFT140, DLX1, HEY2, PRRX1, DNAH11, CRK, ACVRL1, CFC1, BMP5, MKS1, TDG, CXCR4, VANGL2, PCSK5, AGT, RGS2, DNAAF3, IFT27, CYBB, TMBIM1, GBX2, SUFU, PLXND1, TBX1,
RAMP2, FOXC1, OTULIN, LMNA, DRC1, F2R, FUZ, KLF15, PDGFB, DLX5, LRP2, ALDH1A2, PHOX2B, CRKL, GATA4, EDNRA, VEGFA, ZIC3, COL5A1, MIB1, FOXO1, DLL4, CPLANE1, HRAS, HBEGF,
SMAD6, SIX1, MGP, TIMP3, MRTFB, RIPPLY3, KLK3, FOXC2, PAXIP1, VAV3, PRDM1, KLF2, POLDIP2, KRIT1, FBLN1, RERE, NDST1, EDN1, LEFTY1, DES, DNAI1, ATMIN, LCAT, EGLN3, CCM2,
TLL1, NOS2, DNAH5, TIMP1, MGRN1, HOXD3, SEC24B, REN, GALNT3, ELN, PAX8, ADAM19, RGS5, ENG, CHD7, COL3A1, IDUA, PATZ1, HSPG2, PTGIS, FBLN5, BRAF, BAZ1B, FGF19, NOX1,
FLNA, TMEM100, ODAD2, HOXA2, FOXJ1, HECTD1, DLX2, FOXM1, INVS, COL1A1, KLF5, NODAL, PKD1, GLA, FBN1, TMEM67, SHC1, IL15, PTK2, LPIN1, BMPR2, ACADM, AGTR1, ATP2A2, ECE1,
MEGF8, NPHS2

Gene list: abnormal systemic artery morphology
any structural anomaly of the arteries that carry oxygenated blood away from the heart to the body, as opposed to the pulmonary arteries, which carry deoxygenated blood to the lungs (Mammalian Phenotype Ontology, MP_0011655)
Link: http://www.informatics.jax.org/searches/Phat.cgi?id=MP:0011655
